Organism: Saccharomyces cerevisiae S288C
Source: Gene Ontology annotations
Aspect: cellular component
Evidence codes: IBA biological aspect of ancestor; IDA direct assay; IEA electronic annotation; IPI physical interaction; NAS non-traceable author statement; TAS traceable author statement

Genes annotated directly (24):
- BUD13 (Bud13p): part of, NAS PMID:16618970
- BUD31: part of, IDA PMID:16314500
- CUS1: part of, IDA PMID:15565172; IDA PMID:16314500; NAS PMID:16618970; IBA
- CUS2: part of, NAS PMID:16618970; IPI with LSR1 PMID:26631165; IBA
- HSH155: part of, IDA PMID:15565172; IDA PMID:16314500; NAS PMID:16618970; IBA
- HSH49: part of, IDA PMID:15565172; IDA PMID:16314500; NAS PMID:16618970; IEA
- IST3: part of, IDA PMID:16314500; NAS PMID:16618970; IBA
- LEA1: part of, NAS PMID:16618970; IDA PMID:9799242; IPI with MSL1 PMID:9799242; IBA
- LSR1 (ncRNA): part of, TAS PMID:2977088; IEA
- MSL1: part of, NAS PMID:16618970
- PML1 (Pml1p): part of, NAS PMID:16618970
- PRP11 (spliceosome assembly protein PRP11): part of, NAS PMID:16618970; IBA
- PRP21 (Prp21p): part of, TAS PMID:11804584; NAS PMID:16618970; IBA
- PRP9 (SF3a splicing factor complex subunit PRP9): part of, NAS PMID:16618970; IBA
- RDS3: part of, IDA PMID:15565172; IDA PMID:16314500; NAS PMID:16618970; IBA
- RSE1: part of, IDA PMID:15565172; IDA PMID:16314500; NAS PMID:16618970; IBA
- SMB1 (mRNA splicing protein SMB1): part of, NAS PMID:16618970; IBA
- SMD1 (mRNA splicing protein SMD1): part of, NAS PMID:16618970; IBA
- SMD2 (mRNA splicing protein SMD2): part of, NAS PMID:16618970; IBA
- SMD3 (mRNA splicing protein SMD3): part of, NAS PMID:16618970; IBA
- SME1 (mRNA splicing protein SME1): part of, NAS PMID:16618970; IBA
- SMX2 (mRNA splicing protein SMX2): part of, NAS PMID:16618970; IBA
- SMX3 (mRNA splicing protein SMX3): part of, NAS PMID:16618970; IDA PMID:9012791
- YSF3: part of, IDA PMID:15565172; IDA PMID:16314500; NAS PMID:16618970; IBA

GO term: U2 snRNP
A ribonucleoprotein complex that contains small nuclear RNA U2, a heptameric ring of Sm proteins, as well as several proteins that are unique to the U2 snRNP, most of which remain associated with the U2 snRNA both while the U2 snRNP is free or assembled into a series of spliceosomal complexes.
Identifier: GO:0005686
Synonyms: snRNP U2
Parent terms: is a spliceosomal snRNP complex
